# MP:0009116 abnormal brown fat cell morphology

Organism: Mus musculus
Source: Enrichr library MGI Mammalian Phenotype 2017
Set type: genes associated with a phenotype

Genes (9):
- Adipor2 (adiponectin receptor 2)
- Arrdc3 (arrestin domain containing 3)
- Cav1 (caveolin 1, caveolae protein)
- Fgf21 (fibroblast growth factor 21)
- Fgl1 (fibrinogen-like protein 1)
- Mc3r (melanocortin 3 receptor)
- Ncoa3 (nuclear receptor coactivator 3)
- Pck1 (phosphoenolpyruvate carboxykinase 1, cytosolic)
- Pparg (peroxisome proliferator activated receptor gamma)
